otosclerosis
Xenopus tropicalis, Alliance of Genome Resources disease annotations

An otitis interna characterized by isolated endochondral bone sclerosis of the labyrinthine capsule.

Identifier: DOID:12185
Synonyms: otoscleroses; otospongioses; otospongiosis; OTS
Parent terms: is a autosomal dominant disease; is a inner ear disease
Child terms with annotated genes: otosclerosis 11 (1)
Evidence codes: IEA electronic annotation

Associated genes (8):
- mhc1-uca (major histocompatibility complex, class 1, UC alpha chain): implicated via orthology, IEA based on HLA-B (Hsa)
- bmp4 (bone morphogenetic protein 4): implicated via orthology, IEA based on BMP4 (Hsa)
- agt (angiotensinogen): implicated via orthology, IEA based on AGT (Hsa)
- col1a1 (collagen, type I, alpha 1): implicated via orthology, IEA based on COL1A1 (Hsa)
- foxl1 (forkhead box L1): implicated via orthology, IEA based on foxl1 (Dre)
- vdr (vitamin D receptor): implicated via orthology, IEA based on VDR (Hsa)
- bmp2 (bone morphogenetic protein 2): implicated via orthology, IEA based on BMP2 (Hsa)
- mhc1-uaa (major histocompatibility complex, class I, UA alpha chain): implicated via orthology, IEA based on HLA-B (Hsa)
